modification of postsynaptic structure
Homo sapiens, SynGO expert annotations, shown on human orthologs

Identifier: GO:0099010
Parent terms: under modification of synaptic structure
Child terms with annotated genes: regulation of modification of postsynaptic structure (19); modification of postsynaptic actin cytoskeleton (28)

Genes annotated directly (9):
- DRD1 (dopamine receptor D1): (Intact tissue, Antagonist / agonist, Two-photon microscopy) PMID 25258080
- DLGAP3 (DLG associated protein 3): (Intact tissue, Genetic transformation, Electron Microscopy, Field recordings, Western blot, Biochemical fractionation) PMID 17713528
- SARM1 (sterile alpha and TIR motif containing 1): (Cultured neurons, RNAi / shRNA, Confocal) PMID 21555464
- CTTN (cortactin): (Cultured neurons, RNAi / shRNA, Over-expression, Confocal) PMID 14684878
- STAU1 (staufen double-stranded RNA binding protein 1): (Intact tissue, RNAi / shRNA, Confocal, Field recordings) PMID 21635779
- ARHGAP44 (Rho GTPase activating protein 44): (Cultured neurons, none of the above, Confocal) PMID 23739967
- FILIP1 (filamin A interacting protein 1): (Cultured neurons, RNAi / shRNA, Over-expression, Confocal) PMID 25220605
- DLGAP4 (DLG associated protein 4): (Intact tissue, Genetic transformation, Electron Microscopy, Confocal) PMID 30664629
- RAP1B (RAP1B, member of RAS oncogene family): (Intact tissue, Over-expression, Confocal) PMID 26844834

Further genes annotated to more specific terms (45):
ABI3 AGAP1 AMOT ANK3 BAIAP2 CABP1 CAMKV CAP1 CAP2 CD44 CDC42 CFL1 CHMP2B CTNNA2 CTTNBP2 CYFIP1 DIP2A DIXDC1 EGLN1 GSK3B ITPKA ITSN1 KALRN LIMK1 MARCKS
MRTFA MRTFB MYH10 MYO5B NF1 PDXP PFN1 PFN2 PHACTR1 PRMT8 PTK2 RAPGEF2 RHOA RHOB SPTB STRN STRN4 TIAM1 WASF1 WASF3
